Organism: Homo sapiens
Source: GeneSigDB
Tissue: Stomach
Study organism: Human
Platform: Custom cDNA Array
Source paper: PMID 15467184, Table2b1

Genes (16):
CALM3 FEN1 REPIN1 NDUFAF2 DKK1 TFF3 PRDX6 SPTAN1 GUK1 SSR2 NIT2 BLMH RPIA NUP160 TMUB1 SRP9

Signature: Stomach_Lee04_18genes
Table 2b. Functional Classification of Genes with Altered Expression in Response to AdoHcy B. AdoHcy down regulation; a) Expression level indicates the natural logarithm of the Cy5/Cy3 ratio of the expression value. 
